# sphingosine N-acyltransferase activity

Organism: Candida tropicalis MYA-3404
Source: Gene Ontology annotations
Aspect: molecular function
Evidence codes: IEA electronic annotation

Catalysis of the reaction: acyl-CoA + sphingosine = CoA + N-acylsphingosine.

Genes annotated directly (2):
- LAC1 (Lac1p): enables, IEA
- LAG1 (sphingosine N-acyltransferase): enables, IEA

Identifier: GO:0050291
Synonyms: ceramide synthase activity; dihydroceramide synthase activity
Parent terms: is a acyltransferase activity, transferring groups other than amino-acyl groups
